microRNA set: GO0032375 negative regulation of cholesterol transport
Species: Homo sapiens
Database: miEAA, miRWalk GO mature

microRNAs (12):
hsa-miR-155-5p, hsa-miR-210-3p, hsa-miR-15a-5p, hsa-miR-146a-5p, hsa-miR-21-5p, hsa-miR-9-5p, hsa-miR-335-5p, hsa-miR-146b-5p, hsa-miR-26b-5p, hsa-miR-92a-3p, hsa-miR-16-5p, hsa-let-7a-5p
